T cell mediated immunity (GO:0002456)
Homo sapiens, miEAA, GO Annotations indirect mature

microRNAs (199):
hsa-let-7b-5p, hsa-miR-101-3p, hsa-miR-106b-5p, hsa-miR-1207-5p, hsa-miR-122-5p, hsa-miR-1229-5p, hsa-miR-1233-5p, hsa-miR-124-3p, hsa-miR-1255b-2-3p, hsa-miR-1263, hsa-miR-1266-5p, hsa-miR-1277-5p, hsa-miR-1304-3p, hsa-miR-1305, hsa-miR-1307-3p, hsa-miR-130b-5p, hsa-miR-132-3p, hsa-miR-134-5p, hsa-miR-135a-5p, hsa-miR-135b-5p, hsa-miR-137-3p, hsa-miR-143-3p, hsa-miR-143-5p, hsa-miR-145-3p, hsa-miR-145-5p,
hsa-miR-150-3p, hsa-miR-150-5p, hsa-miR-153-5p, hsa-miR-15a-5p, hsa-miR-15b-5p, hsa-miR-16-5p, hsa-miR-17-5p, hsa-miR-181a-5p, hsa-miR-182-5p, hsa-miR-183-5p, hsa-miR-186-5p, hsa-miR-188-5p, hsa-miR-18a-5p, hsa-miR-18b-5p, hsa-miR-1915-3p, hsa-miR-192-3p, hsa-miR-195-5p, hsa-miR-196a-5p, hsa-miR-196b-5p, hsa-miR-197-5p, hsa-miR-199a-5p, hsa-miR-199b-5p, hsa-miR-19b-3p, hsa-miR-200c-3p, hsa-miR-20a-5p,
hsa-miR-20b-5p, hsa-miR-21-5p, hsa-miR-2116-3p, hsa-miR-214-3p, hsa-miR-219a-2-3p, hsa-miR-219b-3p, hsa-miR-22-3p, hsa-miR-223-5p, hsa-miR-2276-3p, hsa-miR-2467-3p, hsa-miR-26a-5p, hsa-miR-26b-5p, hsa-miR-302a-5p, hsa-miR-30c-1-3p, hsa-miR-30c-2-3p, hsa-miR-3118, hsa-miR-3120-3p, hsa-miR-3121-3p, hsa-miR-3122, hsa-miR-3125, hsa-miR-3132, hsa-miR-3135b, hsa-miR-3160-5p, hsa-miR-3163, hsa-miR-3194-3p,
hsa-miR-335-5p, hsa-miR-340-5p, hsa-miR-34a-5p, hsa-miR-34b-3p, hsa-miR-3606-3p, hsa-miR-361-5p, hsa-miR-3613-3p, hsa-miR-3614-3p, hsa-miR-3614-5p, hsa-miR-3646, hsa-miR-3652, hsa-miR-3664-3p, hsa-miR-3678-3p, hsa-miR-375-3p, hsa-miR-3913-5p, hsa-miR-3916, hsa-miR-3925-5p, hsa-miR-410-3p, hsa-miR-421, hsa-miR-424-5p, hsa-miR-4274, hsa-miR-4282, hsa-miR-4284, hsa-miR-433-5p, hsa-miR-4430,
hsa-miR-4451, hsa-miR-4480, hsa-miR-4481, hsa-miR-4506, hsa-miR-450a-1-3p, hsa-miR-4518, hsa-miR-4524a-5p, hsa-miR-4524b-5p, hsa-miR-4638-5p, hsa-miR-4660, hsa-miR-4661-3p, hsa-miR-4668-5p, hsa-miR-4670-3p, hsa-miR-4687-3p, hsa-miR-4695-3p, hsa-miR-4698, hsa-miR-4709-5p, hsa-miR-4713-5p, hsa-miR-4714-3p, hsa-miR-4724-3p, hsa-miR-4726-3p, hsa-miR-4735-3p, hsa-miR-4736, hsa-miR-4745-5p, hsa-miR-4763-3p,
hsa-miR-4780, hsa-miR-484, hsa-miR-497-5p, hsa-miR-5003-3p, hsa-miR-503-5p, hsa-miR-504-3p, hsa-miR-513a-3p, hsa-miR-513c-3p, hsa-miR-515-5p, hsa-miR-518a-5p, hsa-miR-519d-3p, hsa-miR-519e-5p, hsa-miR-520b-3p, hsa-miR-520e-3p, hsa-miR-524-5p, hsa-miR-527, hsa-miR-532-3p, hsa-miR-545-3p, hsa-miR-548b-3p, hsa-miR-548e-5p, hsa-miR-548p, hsa-miR-549a-3p, hsa-miR-568, hsa-miR-5692b, hsa-miR-5692c,
hsa-miR-5693, hsa-miR-5698, hsa-miR-570-3p, hsa-miR-607, hsa-miR-6079, hsa-miR-615-3p, hsa-miR-623, hsa-miR-629-3p, hsa-miR-646, hsa-miR-6499-3p, hsa-miR-6512-3p, hsa-miR-6513-5p, hsa-miR-652-3p, hsa-miR-657, hsa-miR-6720-5p, hsa-miR-6731-5p, hsa-miR-6736-3p, hsa-miR-6741-3p, hsa-miR-6764-5p, hsa-miR-6778-5p, hsa-miR-6780b-3p, hsa-miR-6788-5p, hsa-miR-6796-3p, hsa-miR-6828-5p, hsa-miR-6838-5p,
hsa-miR-6840-3p, hsa-miR-6849-3p, hsa-miR-6859-5p, hsa-miR-6865-3p, hsa-miR-6866-3p, hsa-miR-6868-5p, hsa-miR-6878-5p, hsa-miR-6881-3p, hsa-miR-6890-3p, hsa-miR-7150, hsa-miR-759, hsa-miR-766-3p, hsa-miR-7974, hsa-miR-8063, hsa-miR-8085, hsa-miR-873-5p, hsa-miR-877-3p, hsa-miR-877-5p, hsa-miR-887-5p, hsa-miR-888-5p, hsa-miR-889-5p, hsa-miR-890, hsa-miR-93-5p, hsa-miR-98-5p
